Organism: Homo sapiens
Source: Harmonizome dataset GO Biological Process Annotations
Set type: biological process
Association: gene-biological process associations from curated gene annotations
Measurement: association by literature curation

Genes (4):
- IGF1 (insulin like growth factor 1)
- FZD7 (frizzled class receptor 7)
- EZH2 (enhancer of zeste 2 polycomb repressive complex 2 subunit)
- WNT7A (Wnt family member 7A)

Gene set: skeletal muscle satellite cell maintenance involved in skeletal muscle regeneration
Any process by which the number of skeletal muscle satellite cells in a skeletal muscle is maintained during muscle regeneration. There are at least three mechanisms by which this is achieved. Skeletal muscle satellite stem cell asymmetric division ensures satellite stem cell numbers are kept constant. Symmetric division of these cells amplifies the number of skeletal muscle satellite stem cells. Some adult skeletal muscle myoblasts (descendants of activated satellite cells) can develop back into quiescent satellite cells, replenishing the overall pool of satellite cells. (Gene Ontology, GO_0014834)
Link: http://amigo.geneontology.org/amigo/term/GO:0014834
